Organism: Homo sapiens
Source: DSigDB
Evidence: Therapeutic Target Database

Inhibitor (4):
- OXTR (oxytocin receptor)
- AVPR1B (arginine vasopressin receptor 1B)
- AVPR1A (arginine vasopressin receptor 1A)
- AVPR2 (arginine vasopressin receptor 2)

Compound: CHEMBL375324
